Organism: Mus musculus
Source: Rat Genome Database disease ontology annotations
Evidence codes: IAGP association of genotype and phenotype; IMP mutant phenotype; ISO sequence orthology

Genes annotated directly (21):
- Acta2 (actin alpha 2, smooth muscle, aorta): ISO from ClinVar PMID:25741868
- C3 (complement component 3): treatment, IMP PMID:15986360
- Cbs (cystathionine beta-synthase): ISO from ClinVar PMID:25741868
- Cd46 (CD46 antigen, complement regulatory protein): ISO PMID:23042280
- Eif2s3x (eukaryotic translation initiation factor 2, subunit 3, structural gene X-linked): ISO from ClinVar PMID:25741868
- F13a1 (coagulation factor XIII, A1 subunit): ISO from CTD
- F2 (coagulation factor II): ISO from CTD PMID:16628723; ISO PMID:21232185
- F3 (coagulation factor III, tissue factor): IMP PMID:15961065
- F8 (coagulation factor VIII): ISO from CTD PMID:16628723
- Fga (fibrinogen alpha chain): ISO PMID:10910940; ISO from CTD PMID:8473507
- H2-Aa (histocompatibility 2, class II antigen A, alpha): treatment, ISO PMID:23454623
- Habp2 (hyaluronic acid binding protein 2): ISO from CTD
- Hc (hemolytic complement): treatment, IMP PMID:15986360
- Kcna1 (potassium voltage-gated channel, shaker-related subfamily, member 1): ISO from ClinVar PMID:28492532
- Mthfr (methylenetetrahydrofolate reductase): ISO PMID:16570355; ISO from CTD PMID:17493413
- Plg (plasminogen): ISO PMID:8392398
- Proc (protein C): ISO PMID:24189967; ISO PMID:2437584; ISO PMID:7881411
- Pros1 (protein S (alpha)): ISO from ClinVar PMID:25741868
- Serpina10 (serine (or cysteine) peptidase inhibitor, clade A (alpha-1 antiproteinase, antitrypsin), member 10): ISO from CTD PMID:15461625; ISO PMID:15461625
- Serpind1 (serine (or cysteine) peptidase inhibitor, clade D, member 1): ISO from CTD PMID:2214444
- Thbd (thrombomodulin): IAGP from MouseDO; ISO from CTD PMID:12139752

Further genes annotated to more specific terms (29):
Adamts13, Ap4m1, Atp6ap1, Cd36, Cfi, Clcn2, Col2a1, Eif4g3, Elane, F10, F5, F7, F9, Ggcx, Gp6, H2-Ab1, Hrg, Il10, Il6, Mapk10, Oxt, Pcx, Pkd1, Plat, Serpinc1,
Serpine1, Tfpi, Tnf, Vwf

Disease: thrombophilia
A blood coagulation disease that is characterized by an increased tendency to form clots.
Identifier: DOID:2452
Synonyms: hypercoagulabilities; hypercoagulability; hypercoagulability state; thrombophilias
Parent terms: is a blood coagulation disease
Child terms with annotated genes: X-linked thrombophilia due to factor IX defect (1); heparin cofactor II deficiency (2); thrombophilia due to activated protein C resistance (4); thrombophilia due to HRG deficiency (1); thrombophilia due to thrombin defect (5); thrombophilia due to thrombomodulin defect (1); thrombotic thrombocytopenic purpura (12); disseminated intravascular coagulation (18); prothrombin deficiency (6); protein S deficiency (5); antithrombin III deficiency (3); protein C deficiency (6); X-Linked Thrombophilia due to Factor VIII Defect (1); Hereditary Thrombophilia (2)
